# PD084410

Organism: Homo sapiens
Source: Probes & Drugs

Targets (6):
- AURKA (aurora kinase A): biochemical pActivity 6.92
- BRAF (B-Raf proto-oncogene, serine/threonine kinase): biochemical pActivity 6.54
- FLT1 (fms related receptor tyrosine kinase 1): biochemical pActivity 7.48
- KDR (kinase insert domain receptor): biochemical pActivity 8.96
- KIT (KIT proto-oncogene, receptor tyrosine kinase): biochemical pActivity 6.89
- PDGFRB (platelet derived growth factor receptor beta): biochemical pActivity 7.72
